# LINC01169

Organism: Homo sapiens
Source: Enrichr library lncHUB lncRNA Co-Expression
Set type: genes whose expression correlates most with the named gene across public RNA-seq samples
Resource: https://amp.pharm.mssm.edu/lnchub/

Genes (100):
ITIH1 TTC38 GLYCTK FGFR4 TMEM45B PCYT2 C12orf43 PRAP1 FUOM PDSS1 CALML4 GOLT1A BCL2L14 DDTL BDH1 TRAP1 CMTM8 EFNA2 PCSK9 SCLY TST SEMA4G TIMM8A CDX2 NR1I2
YIF1A ANKS4B B3GNT3 GPR35 CDX1 AHSG C4BPB CENPV GRIN2D RAB5IF ZNF511 SLC35D2 APOA2 TMEM150B EPS8L3 SLC25A10 FOXA2 TM4SF5 CEBPA C2 MPST FBXL6 MAIP1 IFRD2 ACSL5
HNF1A HNF4A MOGAT3 DDT COX5A APOC1 MGST2 AKR1C4 ASCL2 APOC4-APOC2 BID MRPL12 OPLAH XYLB GPX2 CIAO2A ALB VIL1 UBE2F-SCLY RNF126 HDHD3 APOC2 MCTS1 PLA2G12B CBLC
CCL15 MISP F12 DGAT1 F2 ITIH3 RABEPK EBPL TRIM15 FOXA3 GJB1 ETFA ASGR1 TRABD2A NAPRT A1CF AMBP SLC67A1-AS MLXIPL C8G PROC ZNF511-PRAP1 SIGMAR1 ASL TGIF2-RAB5IF
